# aristal sensory neuron VP2

Organism: Drosophila melanogaster
Source: Alliance of Genome Resources curated wild-type expression

Adult unilateral thermosensory neuron of the aristal sensillum with an axon that innervates antennal lobe glomerulus VP2 (Stocker et al., 1990; Benton et al., 2025). It has small, finger-like sensory endings (Budelli et al., 2019) and expresses the warmth-sensor Gr28b.d (Ni et al., 2013). It is transiently activated by temperature increases and transiently inhibited by temperature decreases (Budelli et al., 2019). In addition, it has increased steady state spiking at higher temperatures (Budelli et al., 2019). There are around 3-4 of these cells per hemisphere (Marin et al., 2020).

Genes expressed here (5):
- Gr28a (Gustatory receptor 28a): (adult stage, in situ reporter) PMID:37923719
- Gr28b (Gustatory receptor 28b): (adult stage, in situ reporter) PMID:25739502; (adult stage, in situ reporter) PMID:23925112
- Ir21a (Ionotropic receptor 21a): (adult stage, immunohistochemistry) PMID:30654923
- Ir25a (Ionotropic receptor 25a): (adult stage, in situ reporter) PMID:27126188
- Ir93a (Ionotropic receptor 93a): (adult stage, in situ reporter) PMID:28736172; (adult stage, immunohistochemistry) PMID:30654923

Identifier: FBbt:00007575
Synonyms: ArB; aristal neuron (VP2); hot aristal neuron; hot cell; TRN_VP2; VP2RN
Parent terms: is a neuron of aristal sensillum; is a unilateral antennal lobe receptor neuron
